# PMC10354703-DataSheet1.XLSX-Sheet1-down-related Genes

Organism: Homo sapiens
Source: Enrichr library Rummagene signatures
Set type: gene sets mined from supplementary tables of open-access papers
Resource: https://rummagene.com/

Labelled down (28):
- ACVR1B (activin A receptor type 1B)
- AKR1B1 (aldo-keto reductase family 1 member B)
- ANXA3 (annexin A3)
- ARHGEF9 (Cdc42 guanine nucleotide exchange factor 9)
- CSTF2 (cleavage stimulation factor subunit 2)
- ENPP4 (ectonucleotide pyrophosphatase/phosphodiesterase 4)
- EPB41 (erythrocyte membrane protein band 4.1)
- FADS3 (fatty acid desaturase 3)
- GGCX (gamma-glutamyl carboxylase)
- HOXA11 (homeobox A11)
- INPP5K (inositol polyphosphate-5-phosphatase K)
- IPPK (inositol-pentakisphosphate 2-kinase)
- KDM1A (lysine demethylase 1A)
- KIF1C (kinesin family member 1C)
- KLF5 (KLF transcription factor 5)
- KLHL27 (kelch like family member 27)
- MITF (melanocyte inducing transcription factor)
- MPO (myeloperoxidase)
- N4BP3 (NEDD4 binding protein 3)
- NOLC1 (nucleolar and coiled-body phosphoprotein 1)
- P2RY1 (purinergic receptor P2Y1)
- PPCDC (phosphopantothenoylcysteine decarboxylase)
- RPLP2 (ribosomal protein lateral stalk subunit P2)
- SELENBP1 (selenium binding protein 1)
- SLC2A5 (solute carrier family 2 member 5)
- TFIP11 (tuftelin interacting protein 11)
- TTC27 (tetratricopeptide repeat domain 27)
- ZNF821 (zinc finger protein 821)

Study: PMC10354703
